Phycocyanin
Homo sapiens, Harmonizome dataset CTD Gene-Chemical Interactions

Link: http://ctdbase.org/detail.go?type=chem&acc=D010798
Set type: chemical
Association: gene-chemical associations by manual literature curation
Measurement: association by literature curation

Genes (15):
- STAT3 (signal transducer and activator of transcription 3)
- TP53 (tumor protein p53)
- RELA (RELA proto-oncogene, NF-kB subunit)
- BAX (BCL2 associated X, apoptosis regulator)
- HSPA5 (heat shock protein family A (Hsp70) member 5)
- ODC1 (ornithine decarboxylase 1)
- ABCB1 (ATP binding cassette subfamily B member 1)
- PTGS2 (prostaglandin-endoperoxide synthase 2)
- AKT1 (AKT serine/threonine kinase 1)
- NFKB1 (nuclear factor kappa B subunit 1)
- CASP3 (caspase 3)
- DDIT3 (DNA damage inducible transcript 3)
- IL6 (interleukin 6)
- BCL2 (BCL2 apoptosis regulator)
- TGM2 (transglutaminase 2)
